Set: MP:0005277 abnormal brainstem morphology
Species: Mus musculus
Database: Enrichr library MGI Mammalian Phenotype 2017
Set type: genes associated with a phenotype

Genes (27):
- Asic2 (acid-sensing ion channel 2)
- Asic3 (acid-sensing ion channel 3)
- Aspa (aspartoacylase)
- Atp1b2 (ATPase, Na+/K+ transporting, beta 2 polypeptide)
- Cacna1a (calcium channel, voltage-dependent, P/Q type, alpha 1A subunit)
- Casp3 (caspase 3)
- Clcn2 (chloride channel, voltage-sensitive 2)
- Cln3 (CLN3 lysosomal/endosomal transmembrane protein, battenin)
- Eif4h (eukaryotic translation initiation factor 4H)
- Glb1 (galactosidase, beta 1)
- Hoxb2 (homeobox B2)
- Hsd11b1 (hydroxysteroid 11-beta dehydrogenase 1)
- Hydin (HYDIN, axonemal central pair apparatus protein)
- Igf1r (insulin-like growth factor I receptor)
- Kif1b (kinesin family member 1B)
- Lig4 (ligase IV, DNA, ATP-dependent)
- Mafb (MAF bZIP transcription factor B)
- Man2b1 (mannosidase 2, alpha B1)
- Psap (prosaposin)
- Pikfyve (phosphoinositide kinase, FYVE type zinc finger containing)
- Pla2g6 (phospholipase A2, group VI)
- Ppargc1a (peroxisome proliferative activated receptor, gamma, coactivator 1 alpha)
- Scn2a (sodium channel, voltage-gated, type II, alpha)
- Slc17a5 (solute carrier family 17 (anion/sugar transporter), member 5)
- Sod2 (superoxide dismutase 2, mitochondrial)
- Usp14 (ubiquitin specific peptidase 14)
- Xrcc6 (X-ray repair cross complementing 6)
